# positive regulation of protein dephosphorylation (GO:0035307)

Organism: Homo sapiens
Source: miEAA, GO Annotations indirect mature

microRNAs (810):
hsa-let-7a-2-3p, hsa-let-7b-5p, hsa-let-7c-3p, hsa-let-7d-5p, hsa-let-7f-5p, hsa-let-7g-3p, hsa-miR-1-3p, hsa-miR-101-3p, hsa-miR-103a-3p, hsa-miR-106a-3p, hsa-miR-106a-5p, hsa-miR-106b-5p, hsa-miR-107, hsa-miR-10b-3p, hsa-miR-1184, hsa-miR-1185-5p, hsa-miR-1193, hsa-miR-1199-3p, hsa-miR-1200, hsa-miR-1205, hsa-miR-1207-3p, hsa-miR-1207-5p, hsa-miR-1208, hsa-miR-122-5p, hsa-miR-1226-3p,
hsa-miR-1227-3p, hsa-miR-122b-3p, hsa-miR-122b-5p, hsa-miR-1231, hsa-miR-1236-3p, hsa-miR-1236-5p, hsa-miR-1237-3p, hsa-miR-1237-5p, hsa-miR-124-3p, hsa-miR-1244, hsa-miR-1245b-5p, hsa-miR-1246, hsa-miR-1249-5p, hsa-miR-1250-3p, hsa-miR-1251-3p, hsa-miR-1252-3p, hsa-miR-1252-5p, hsa-miR-1253, hsa-miR-1255a, hsa-miR-1255b-5p, hsa-miR-1256, hsa-miR-125a-5p, hsa-miR-125b-5p, hsa-miR-1261, hsa-miR-1266-3p,
hsa-miR-1266-5p, hsa-miR-127-5p, hsa-miR-1272, hsa-miR-1275, hsa-miR-1276, hsa-miR-1277-5p, hsa-miR-1279, hsa-miR-128-3p, hsa-miR-1286, hsa-miR-1289, hsa-miR-129-5p, hsa-miR-1290, hsa-miR-1292-3p, hsa-miR-1299, hsa-miR-1302, hsa-miR-1303, hsa-miR-1304-5p, hsa-miR-1305, hsa-miR-1307-3p, hsa-miR-130a-3p, hsa-miR-130b-3p, hsa-miR-1321, hsa-miR-1322, hsa-miR-1324, hsa-miR-133b,
hsa-miR-1343-3p, hsa-miR-1343-5p, hsa-miR-138-1-3p, hsa-miR-140-5p, hsa-miR-142-3p, hsa-miR-142-5p, hsa-miR-143-3p, hsa-miR-144-3p, hsa-miR-1468-3p, hsa-miR-146a-3p, hsa-miR-146a-5p, hsa-miR-147a, hsa-miR-149-3p, hsa-miR-150-5p, hsa-miR-1537-3p, hsa-miR-155-5p, hsa-miR-15a-5p, hsa-miR-15b-5p, hsa-miR-16-5p, hsa-miR-17-3p, hsa-miR-17-5p, hsa-miR-181a-5p, hsa-miR-181b-2-3p, hsa-miR-181b-3p, hsa-miR-181b-5p,
hsa-miR-181c-5p, hsa-miR-181d-5p, hsa-miR-1827, hsa-miR-183-5p, hsa-miR-184, hsa-miR-185-3p, hsa-miR-185-5p, hsa-miR-186-3p, hsa-miR-186-5p, hsa-miR-18a-3p, hsa-miR-18a-5p, hsa-miR-1908-3p, hsa-miR-1909-3p, hsa-miR-190a-3p, hsa-miR-191-5p, hsa-miR-1911-3p, hsa-miR-1911-5p, hsa-miR-1914-3p, hsa-miR-1915-5p, hsa-miR-192-5p, hsa-miR-193b-3p, hsa-miR-193b-5p, hsa-miR-194-5p, hsa-miR-195-5p, hsa-miR-196a-5p,
hsa-miR-196b-5p, hsa-miR-197-3p, hsa-miR-1972, hsa-miR-1976, hsa-miR-199a-3p, hsa-miR-199a-5p, hsa-miR-199b-3p, hsa-miR-199b-5p, hsa-miR-19a-3p, hsa-miR-19a-5p, hsa-miR-19b-1-5p, hsa-miR-19b-2-5p, hsa-miR-19b-3p, hsa-miR-200a-3p, hsa-miR-200b-3p, hsa-miR-200c-3p, hsa-miR-203a-3p, hsa-miR-206, hsa-miR-208a-3p, hsa-miR-208b-3p, hsa-miR-20a-5p, hsa-miR-20b-5p, hsa-miR-21-3p, hsa-miR-21-5p, hsa-miR-211-3p,
hsa-miR-211-5p, hsa-miR-215-5p, hsa-miR-216a-3p, hsa-miR-216b-3p, hsa-miR-218-5p, hsa-miR-222-3p, hsa-miR-223-5p, hsa-miR-2276-3p, hsa-miR-2278, hsa-miR-2392, hsa-miR-23a-5p, hsa-miR-23b-5p, hsa-miR-24-3p, hsa-miR-25-3p, hsa-miR-26a-1-3p, hsa-miR-26a-5p, hsa-miR-26b-5p, hsa-miR-27b-3p, hsa-miR-296-5p, hsa-miR-29a-3p, hsa-miR-29a-5p, hsa-miR-29b-1-5p, hsa-miR-29b-2-5p, hsa-miR-29b-3p, hsa-miR-29c-3p,
hsa-miR-301a-3p, hsa-miR-301a-5p, hsa-miR-301b-3p, hsa-miR-301b-5p, hsa-miR-302c-5p, hsa-miR-3065-3p, hsa-miR-3074-5p, hsa-miR-30a-5p, hsa-miR-30c-1-3p, hsa-miR-30c-2-3p, hsa-miR-30c-5p, hsa-miR-31-3p, hsa-miR-3120-5p, hsa-miR-3122, hsa-miR-3123, hsa-miR-3125, hsa-miR-3127-3p, hsa-miR-3129-5p, hsa-miR-3136-5p, hsa-miR-3140-5p, hsa-miR-3142, hsa-miR-3143, hsa-miR-3148, hsa-miR-3150a-3p, hsa-miR-3151-5p,
hsa-miR-3152-3p, hsa-miR-3163, hsa-miR-3167, hsa-miR-3175, hsa-miR-3176, hsa-miR-3179, hsa-miR-3184-3p, hsa-miR-3184-5p, hsa-miR-3185, hsa-miR-3187-3p, hsa-miR-3190-5p, hsa-miR-3191-5p, hsa-miR-3192-5p, hsa-miR-3198, hsa-miR-32-5p, hsa-miR-3200-3p, hsa-miR-3200-5p, hsa-miR-3202, hsa-miR-320a-3p, hsa-miR-320b, hsa-miR-323a-3p, hsa-miR-323a-5p, hsa-miR-324-3p, hsa-miR-324-5p, hsa-miR-326,
hsa-miR-329-3p, hsa-miR-329-5p, hsa-miR-331-3p, hsa-miR-335-3p, hsa-miR-335-5p, hsa-miR-339-5p, hsa-miR-340-5p, hsa-miR-342-5p, hsa-miR-34a-3p, hsa-miR-34a-5p, hsa-miR-3605-5p, hsa-miR-3613-3p, hsa-miR-3614-3p, hsa-miR-3616-3p, hsa-miR-3617-5p, hsa-miR-362-3p, hsa-miR-3622b-5p, hsa-miR-363-3p, hsa-miR-363-5p, hsa-miR-3648, hsa-miR-3654, hsa-miR-3655, hsa-miR-3659, hsa-miR-3660, hsa-miR-3662,
hsa-miR-3663-5p, hsa-miR-3664-3p, hsa-miR-3665, hsa-miR-3666, hsa-miR-367-3p, hsa-miR-3670, hsa-miR-3677-5p, hsa-miR-3679-5p, hsa-miR-3680-3p, hsa-miR-3681-3p, hsa-miR-3685, hsa-miR-3689d, hsa-miR-369-3p, hsa-miR-3691-3p, hsa-miR-3714, hsa-miR-374a-5p, hsa-miR-374b-5p, hsa-miR-374c-5p, hsa-miR-377-3p, hsa-miR-378a-3p, hsa-miR-382-3p, hsa-miR-382-5p, hsa-miR-384, hsa-miR-3907, hsa-miR-3910,
hsa-miR-3913-5p, hsa-miR-3916, hsa-miR-3918, hsa-miR-3920, hsa-miR-3921, hsa-miR-3922-3p, hsa-miR-3924, hsa-miR-3925-5p, hsa-miR-3928-5p, hsa-miR-3929, hsa-miR-3934-3p, hsa-miR-3940-5p, hsa-miR-3941, hsa-miR-3976, hsa-miR-3978, hsa-miR-410-3p, hsa-miR-412-3p, hsa-miR-422a, hsa-miR-423-5p, hsa-miR-4253, hsa-miR-4255, hsa-miR-4260, hsa-miR-4268, hsa-miR-4270, hsa-miR-4278,
hsa-miR-4280, hsa-miR-429, hsa-miR-4294, hsa-miR-4295, hsa-miR-4297, hsa-miR-4298, hsa-miR-4299, hsa-miR-4300, hsa-miR-4302, hsa-miR-4303, hsa-miR-4304, hsa-miR-4306, hsa-miR-4309, hsa-miR-4311, hsa-miR-4319, hsa-miR-432-3p, hsa-miR-4320, hsa-miR-4324, hsa-miR-4325, hsa-miR-4418, hsa-miR-4420, hsa-miR-4428, hsa-miR-4434, hsa-miR-4435, hsa-miR-4436b-3p,
hsa-miR-4439, hsa-miR-4440, hsa-miR-4441, hsa-miR-4446-3p, hsa-miR-4447, hsa-miR-4448, hsa-miR-4450, hsa-miR-4453, hsa-miR-4455, hsa-miR-4456, hsa-miR-4457, hsa-miR-4463, hsa-miR-4467, hsa-miR-4471, hsa-miR-4472, hsa-miR-4476, hsa-miR-4477b, hsa-miR-4478, hsa-miR-4480, hsa-miR-4488, hsa-miR-4492, hsa-miR-4494, hsa-miR-4496, hsa-miR-4498, hsa-miR-4505,
hsa-miR-4507, hsa-miR-450a-1-3p, hsa-miR-450b-5p, hsa-miR-4510, hsa-miR-4512, hsa-miR-4514, hsa-miR-4516, hsa-miR-4518, hsa-miR-4525, hsa-miR-4526, hsa-miR-4530, hsa-miR-4533, hsa-miR-4538, hsa-miR-454-3p, hsa-miR-455-3p, hsa-miR-4632-5p, hsa-miR-4639-5p, hsa-miR-4642, hsa-miR-4644, hsa-miR-4648, hsa-miR-4649-5p, hsa-miR-4650-5p, hsa-miR-4651, hsa-miR-4653-5p, hsa-miR-4659a-3p,
hsa-miR-4659b-3p, hsa-miR-4662a-3p, hsa-miR-4664-5p, hsa-miR-4665-5p, hsa-miR-4668-5p, hsa-miR-4671-3p, hsa-miR-4675, hsa-miR-4678, hsa-miR-4682, hsa-miR-4688, hsa-miR-4692, hsa-miR-4693-3p, hsa-miR-4696, hsa-miR-4697-5p, hsa-miR-4699-3p, hsa-miR-4700-5p, hsa-miR-4701-5p, hsa-miR-4707-3p, hsa-miR-4708-3p, hsa-miR-4709-3p, hsa-miR-4710, hsa-miR-4711-5p, hsa-miR-4716-3p, hsa-miR-4716-5p, hsa-miR-4722-5p,
hsa-miR-4723-5p, hsa-miR-4728-5p, hsa-miR-4729, hsa-miR-4732-3p, hsa-miR-4733-3p, hsa-miR-4733-5p, hsa-miR-4735-5p, hsa-miR-4736, hsa-miR-4739, hsa-miR-4741, hsa-miR-4742-3p, hsa-miR-4747-5p, hsa-miR-4755-3p, hsa-miR-4756-5p, hsa-miR-4760-3p, hsa-miR-4761-5p, hsa-miR-4762-3p, hsa-miR-4763-3p, hsa-miR-4768-3p, hsa-miR-4770, hsa-miR-4772-3p, hsa-miR-4773, hsa-miR-4775, hsa-miR-4777-5p, hsa-miR-4778-3p,
hsa-miR-4781-3p, hsa-miR-4781-5p, hsa-miR-4783-5p, hsa-miR-4786-3p, hsa-miR-4789-3p, hsa-miR-4789-5p, hsa-miR-4793-5p, hsa-miR-4795-5p, hsa-miR-4796-5p, hsa-miR-4802-3p, hsa-miR-4804-5p, hsa-miR-483-3p, hsa-miR-483-5p, hsa-miR-484, hsa-miR-485-5p, hsa-miR-486-3p, hsa-miR-490-5p, hsa-miR-491-5p, hsa-miR-493-3p, hsa-miR-493-5p, hsa-miR-495-3p, hsa-miR-495-5p, hsa-miR-5001-5p, hsa-miR-5007-3p, hsa-miR-501-5p,
hsa-miR-5010-5p, hsa-miR-5011-5p, hsa-miR-502-5p, hsa-miR-505-5p, hsa-miR-506-3p, hsa-miR-507, hsa-miR-5087, hsa-miR-5089-5p, hsa-miR-509-3-5p, hsa-miR-509-5p, hsa-miR-5090, hsa-miR-510-5p, hsa-miR-511-3p, hsa-miR-516a-5p, hsa-miR-516b-5p, hsa-miR-5187-5p, hsa-miR-5189-3p, hsa-miR-518a-5p, hsa-miR-518d-5p, hsa-miR-518e-5p, hsa-miR-518f-5p, hsa-miR-5192, hsa-miR-5194, hsa-miR-5196-3p, hsa-miR-5196-5p,
hsa-miR-5197-3p, hsa-miR-519a-5p, hsa-miR-519b-5p, hsa-miR-519c-5p, hsa-miR-519d-3p, hsa-miR-520c-5p, hsa-miR-520g-5p, hsa-miR-522-5p, hsa-miR-523-5p, hsa-miR-526a-5p, hsa-miR-527, hsa-miR-539-5p, hsa-miR-541-3p, hsa-miR-543, hsa-miR-544a, hsa-miR-544b, hsa-miR-548a-3p, hsa-miR-548a-5p, hsa-miR-548aa, hsa-miR-548ab, hsa-miR-548ac, hsa-miR-548ad-5p, hsa-miR-548ae-3p, hsa-miR-548ae-5p, hsa-miR-548ag,
hsa-miR-548ah-3p, hsa-miR-548ai, hsa-miR-548aj-3p, hsa-miR-548aj-5p, hsa-miR-548ak, hsa-miR-548am-3p, hsa-miR-548am-5p, hsa-miR-548an, hsa-miR-548ap-3p, hsa-miR-548ap-5p, hsa-miR-548aq-3p, hsa-miR-548aq-5p, hsa-miR-548ar-3p, hsa-miR-548ar-5p, hsa-miR-548as-5p, hsa-miR-548at-3p, hsa-miR-548au-5p, hsa-miR-548aw, hsa-miR-548ay-3p, hsa-miR-548ay-5p, hsa-miR-548az-3p, hsa-miR-548az-5p, hsa-miR-548b-5p, hsa-miR-548ba, hsa-miR-548bb-3p,
hsa-miR-548bb-5p, hsa-miR-548c-3p, hsa-miR-548c-5p, hsa-miR-548d-3p, hsa-miR-548d-5p, hsa-miR-548e-3p, hsa-miR-548f-3p, hsa-miR-548f-5p, hsa-miR-548g-5p, hsa-miR-548h-3p, hsa-miR-548h-5p, hsa-miR-548i, hsa-miR-548j-3p, hsa-miR-548j-5p, hsa-miR-548n, hsa-miR-548o-5p, hsa-miR-548q, hsa-miR-548s, hsa-miR-548t-3p, hsa-miR-548t-5p, hsa-miR-548v, hsa-miR-548w, hsa-miR-548x-3p, hsa-miR-548x-5p, hsa-miR-548y,
hsa-miR-548z, hsa-miR-550b-2-5p, hsa-miR-552-5p, hsa-miR-555, hsa-miR-557, hsa-miR-5571-3p, hsa-miR-5580-3p, hsa-miR-5581-5p, hsa-miR-5582-3p, hsa-miR-5582-5p, hsa-miR-5586-5p, hsa-miR-5589-3p, hsa-miR-559, hsa-miR-5590-3p, hsa-miR-5590-5p, hsa-miR-5591-5p, hsa-miR-564, hsa-miR-568, hsa-miR-5680, hsa-miR-5682, hsa-miR-5683, hsa-miR-5688, hsa-miR-5692b, hsa-miR-5692c, hsa-miR-5696,
hsa-miR-5698, hsa-miR-570-3p, hsa-miR-570-5p, hsa-miR-5700, hsa-miR-5702, hsa-miR-5703, hsa-miR-571, hsa-miR-574-3p, hsa-miR-574-5p, hsa-miR-576-3p, hsa-miR-578, hsa-miR-5787, hsa-miR-579-3p, hsa-miR-581, hsa-miR-582-5p, hsa-miR-583, hsa-miR-585-5p, hsa-miR-586, hsa-miR-588, hsa-miR-589-3p, hsa-miR-590-3p, hsa-miR-590-5p, hsa-miR-595, hsa-miR-598-3p, hsa-miR-603,
hsa-miR-604, hsa-miR-605-3p, hsa-miR-605-5p, hsa-miR-6068, hsa-miR-6076, hsa-miR-6077, hsa-miR-6079, hsa-miR-608, hsa-miR-6083, hsa-miR-6085, hsa-miR-6088, hsa-miR-6090, hsa-miR-610, hsa-miR-6124, hsa-miR-6127, hsa-miR-6128, hsa-miR-6129, hsa-miR-613, hsa-miR-6130, hsa-miR-6131, hsa-miR-6132, hsa-miR-6133, hsa-miR-6134, hsa-miR-615-3p, hsa-miR-6165,
hsa-miR-619-3p, hsa-miR-619-5p, hsa-miR-624-3p, hsa-miR-624-5p, hsa-miR-625-5p, hsa-miR-626, hsa-miR-627-5p, hsa-miR-633, hsa-miR-634, hsa-miR-641, hsa-miR-646, hsa-miR-647, hsa-miR-648, hsa-miR-6501-3p, hsa-miR-6505-5p, hsa-miR-6506-5p, hsa-miR-651-3p, hsa-miR-6513-5p, hsa-miR-6515-5p, hsa-miR-653-3p, hsa-miR-653-5p, hsa-miR-654-3p, hsa-miR-654-5p, hsa-miR-655-3p, hsa-miR-657,
hsa-miR-659-5p, hsa-miR-663a, hsa-miR-664a-3p, hsa-miR-664b-3p, hsa-miR-670-5p, hsa-miR-671-5p, hsa-miR-6716-5p, hsa-miR-6719-3p, hsa-miR-6721-5p, hsa-miR-6722-3p, hsa-miR-6726-5p, hsa-miR-6728-5p, hsa-miR-6729-5p, hsa-miR-6730-3p, hsa-miR-6731-5p, hsa-miR-6732-5p, hsa-miR-6733-3p, hsa-miR-6734-3p, hsa-miR-6734-5p, hsa-miR-6735-5p, hsa-miR-6737-5p, hsa-miR-6738-5p, hsa-miR-6740-5p, hsa-miR-6742-5p, hsa-miR-6743-5p,
hsa-miR-6745, hsa-miR-6747-5p, hsa-miR-675-5p, hsa-miR-6750-5p, hsa-miR-6753-5p, hsa-miR-6754-3p, hsa-miR-6754-5p, hsa-miR-6756-3p, hsa-miR-6758-5p, hsa-miR-6760-3p, hsa-miR-6760-5p, hsa-miR-6762-3p, hsa-miR-6763-5p, hsa-miR-6765-5p, hsa-miR-6768-5p, hsa-miR-6772-3p, hsa-miR-6775-5p, hsa-miR-6776-5p, hsa-miR-6780b-3p, hsa-miR-6782-5p, hsa-miR-6783-3p, hsa-miR-6783-5p, hsa-miR-6785-5p, hsa-miR-6788-5p, hsa-miR-6792-5p,
hsa-miR-6794-5p, hsa-miR-6795-5p, hsa-miR-6796-3p, hsa-miR-6796-5p, hsa-miR-6797-3p, hsa-miR-6797-5p, hsa-miR-6798-5p, hsa-miR-6804-3p, hsa-miR-6805-5p, hsa-miR-6806-3p, hsa-miR-6807-5p, hsa-miR-6808-5p, hsa-miR-6809-5p, hsa-miR-6812-5p, hsa-miR-6813-5p, hsa-miR-6818-5p, hsa-miR-6819-5p, hsa-miR-6822-5p, hsa-miR-6823-5p, hsa-miR-6825-5p, hsa-miR-6827-5p, hsa-miR-6828-5p, hsa-miR-6830-5p, hsa-miR-6836-5p, hsa-miR-6839-3p,
hsa-miR-6841-3p, hsa-miR-6843-3p, hsa-miR-6845-3p, hsa-miR-6846-5p, hsa-miR-6848-3p, hsa-miR-6848-5p, hsa-miR-6849-3p, hsa-miR-6851-5p, hsa-miR-6854-5p, hsa-miR-6856-3p, hsa-miR-6856-5p, hsa-miR-6859-5p, hsa-miR-6861-5p, hsa-miR-6862-5p, hsa-miR-6864-5p, hsa-miR-6867-5p, hsa-miR-6869-3p, hsa-miR-6870-3p, hsa-miR-6870-5p, hsa-miR-6871-3p, hsa-miR-6871-5p, hsa-miR-6873-5p, hsa-miR-6875-3p, hsa-miR-6876-3p, hsa-miR-6876-5p,
hsa-miR-6878-5p, hsa-miR-6879-5p, hsa-miR-6880-5p, hsa-miR-6881-5p, hsa-miR-6882-5p, hsa-miR-6883-5p, hsa-miR-6884-5p, hsa-miR-6886-3p, hsa-miR-6887-5p, hsa-miR-6890-3p, hsa-miR-6890-5p, hsa-miR-6893-5p, hsa-miR-7-5p, hsa-miR-7108-3p, hsa-miR-7111-5p, hsa-miR-7112-3p, hsa-miR-7152-5p, hsa-miR-744-3p, hsa-miR-744-5p, hsa-miR-7515, hsa-miR-759, hsa-miR-760, hsa-miR-762, hsa-miR-7843-5p, hsa-miR-7847-3p,
hsa-miR-7851-3p, hsa-miR-7855-5p, hsa-miR-7856-5p, hsa-miR-7975, hsa-miR-7977, hsa-miR-7978, hsa-miR-802, hsa-miR-8055, hsa-miR-8059, hsa-miR-8064, hsa-miR-8065, hsa-miR-8069, hsa-miR-8085, hsa-miR-8485, hsa-miR-873-5p, hsa-miR-874-3p, hsa-miR-875-3p, hsa-miR-876-3p, hsa-miR-876-5p, hsa-miR-877-3p, hsa-miR-887-5p, hsa-miR-890, hsa-miR-891b, hsa-miR-920, hsa-miR-924,
hsa-miR-92a-3p, hsa-miR-92b-3p, hsa-miR-93-5p, hsa-miR-937-5p, hsa-miR-938, hsa-miR-939-5p, hsa-miR-940, hsa-miR-943, hsa-miR-9500, hsa-miR-96-5p
